GO term: testosterone biosynthetic process
Species: Homo sapiens
Database: Gene Ontology annotations
Description: The chemical reactions and pathways resulting in the formation of testosterone, an androgen having 17beta-hydroxy and 3-oxo groups, together with unsaturation at C-4 C-5.
Identifier: GO:0061370
Parent terms: is a steroid biosynthetic process; is a ketone biosynthetic process; is a olefinic compound biosynthetic process
Aspect: biological process
Evidence codes: IDA direct assay; IEA electronic annotation; IMP mutant phenotype; ISS sequence or structural similarity

Genes annotated directly (4):
- HSD17B1 (hydroxysteroid 17-beta dehydrogenase 1): involved in, ISS; IEA
- AKR1C3 (aldo-keto reductase family 1 member C3): involved in, IMP PMID:16983398
- HSD17B3 (hydroxysteroid 17-beta dehydrogenase 3): involved in, IEA
- SRD5A2 (steroid 5 alpha-reductase 2): involved in, IDA PMID:10898110
